Organism: Homo sapiens
Source: Enrichr library TargetScan microRNA 2017
Set type: predicted targets of a microRNA
Resource: http://www.targetscan.org/

Genes (431):
MEAK7 CAB39L MTDH ZMYM2 SZRD1 CFAP184 CDK6 HDGF TBC1D2B ARHGDIA PRDM6 C4orf46 MRPL30 GRIA3 PDXK NICN1 APOL4 USP2 CDHR3 SLC1A1 TAF4 SHOX FOXF2 SPRED2 NATD1
ADRM1 IP6K3 CYBC1 ZCCHC3 TRAF6 NTRK2 PRKD3 EN1 STK38L NME3 RELB MAFK EHMT1 KIAA0232 MTMR9 ARSD ASB1 CYTH2 RPL27A GPR153 ADAMTS9 WDR82 ST8SIA2 IER2 NADK2
ZNF585B PDLIM5 PDPR RIMS4 VPS37B FDX1 SNRPE NOL9 SCAI IL1R1 FGD6 BHLHE41 CHRNB2 UBB RAB36 PLXNA4 IL22RA1 FBXO44 UTS2B PRR23C EIF1B CDH22 MMP14 BHLHE40 APOOL
ZNF780A SCUBE2 STX17 SPATA13 MDH2 MLYCD PSMD1 TMPO SH3BP4 NLRP7 PSMG3 BIN3 DCC SNF8 HUNK VAMP1 FAM53B CYP3A43 HHEX GLT1D1 SCRN1 ATXN1 RGS4 SP8 OPA3
HACD3 DNAJC3 ZNF69 UQCR11 SLC5A12 KCNMA1 ZNF580 DSN1 SCAF11 PRKAR1B GPR180 HOXA5 PHLDA2 GABRA4 POPDC1 SCD5 NSL1 NEO1 DAPK1 SLC11A2 PURB DMRTA2 LINGO2 CLTC PRRC2B
SRD5A3 COL2A1 BPNT2 FAM90A1 PARD6B THAP12 ST6GAL2 PPP1R7 SLC27A3 ZDHHC3 SPTBN1 FAM114A1 BCKDHB IL21R AGPAT3 SCN8A SFXN2 MPPED1 ZNF329 COPZ1 NCOR2 B4GALT5 AMBRA1 TSHZ2 CUL5
ANKRD33B ARHGEF6 MAFG CPEB1 MIEF1 EIF4EBP2 ARL4C IL17RD RTN4 POTEM ZNF711 BICD2 SYK KDM2A MAPK12 PRRG4 ESRRG FMN2 METTL8 PI4K2B RECK STAC ARHGEF18 NUTM2D TNRC6B
TRAF3 RAD21 GLG1 HNRNPA2B1 NHERF4 TLR5 ZFYVE1 IL2RB SLC66A2 KIF13B FCRLA HEYL MAVS STAMBP PRKCH ATP9A TUBGCP3 ABCA1 IPO9 UBE3B POGLUT3 UBE2D4 DUSP9 THAP6 DNM3
ARSA ZBTB44 CLRN3 LRRFIP1 KIF3B IGHMBP2 GNB1 SYNPR OTUD4 FKBP1A STC2 TMEM135 P2RY8 SGIP1 DMBT1 C15orf40 LIMD2 GREM1 VSX2 SMCR8 RAB8B ARHGAP35 KIFC2 AMMECR1L ZNF236
GFPT1 ELAVL2 POLI SLC9A6 ZNF3 MUL1 MRPL37 SCML4 CEP68 KMO NBL1 PUS7 MBP DCP2 FEM1A VAX1 BKGD ZNF578 PLCXD1 TSEN2 DIP2A ITSN1 ADAMTSL1 TSPAN5 ATP5MF
ST6GALNAC3 ATOH8 EEIG2 NCKAP5 STX1A SLC39A9 AFG3L2 HPCAL1 SOX21 OLIG2 FAM90A7 HIPK2 MYH13 SAXO6 CFAP52 RASL11B XRCC2 MARCHF1 SUGP2 FRY MGAT4A RALGAPA2 PGM3 ELAVL3 ARL3
RGS16 SHPRH ZFTA ZDHHC7 CCDC158 DNAJB9 NPTX2 IGF2 CALM3 MLLT3 DYRK1A CYLD AKAP19 BRD4 RCSD1 SHISA5 CHM ADAM10 GATA6 PGPEP1 CFL2 RUNX1T1 WDR47 RGL1 IVD
FOXK1 CNR1 IGF1R ST3GAL4 EXOC5 USP37 PFKFB3 A2ML1 MFAP3L TBL1XR1 TIMP2 COL8A2 MAPRE1 GTF2H5 TNIP1 ADAMTS15 SOX8 MSI2 AICDA PGM2L1 ACACB PMEPA1 HOXA13 HAUS7 RMI2
FAM20B SOX14 MYB KATNIP POFUT1 RALGPS1 SPATS2L CYP8B1 EIF5 ARL1 NPR3 SLC17A9 MBNL2 TMEM87A ADRB1 ARHGEF9 MEFV ASL CACNB4 PCSK6 DCAF5 KLHL42 COL6A1 SRPRA ZNF813
KIF21B SORT1 SETBP1 TMEM33 PPP3CA ZBTB39 SERPINB13 TMF1 SMYD4 AP1M1 SLC2A4 ANO4 DLL1 UHMK1 BTN3A2 HOXD1 FBLN7 GEN1 XKR4 LDB3 AFF4 SBK1 CDK5R1 UBFD1 BCAP29
ERG PNMA2 MOSMO BLOC1S5 MYT1L TNRC18 PBX1 SLC25A53 PDPK1 CRTAP PIP4K2A AGFG1 HERC3 CAMSAP1 ZNF12 USP47 DRC8 KDSR TAOK1 PDE7B CAMK1G ACSF3 TNKS2 CNGB3 JPH1
ERMP1 TIMP3 ATXN7 NOL10 SOX1 ATP11A CELF2 SEPTIN8 RIPK4 BLCAP ASRGL1 IRF4 POTEH CBX7 TMEM213 SAP30L MAP9 RNF40 BCL11A LRCH1 SPSB4 ABCC5 RIMS3 POTEG UTP25
MARCHF9 PRKCE UCK1 CELSR1 TBR1 DNAJB2

Gene list: hsa-miR-891a
